# Tnfaip8l3

Organism: Mus musculus
Source: miEAA, miRTarBase mature

microRNAs (1):
- mmu-miR-181a-5p
